7,8-Dihydro-7,8-dihydroxybenzo(a)pyrene 9,10-oxide
Homo sapiens, Harmonizome dataset CTD Gene-Chemical Interactions

Link: http://ctdbase.org/detail.go?type=chem&acc=D015123
Set type: chemical
Association: gene-chemical associations by manual literature curation
Measurement: association by literature curation

Genes (59):
- AKT1 (AKT serine/threonine kinase 1)
- ALB (albumin)
- BAX (BCL2 associated X, apoptosis regulator)
- BRCA1 (BRCA1 DNA repair associated)
- CASP3 (caspase 3)
- CASP7 (caspase 7)
- CASP8 (caspase 8)
- CASP9 (caspase 9)
- CCND1 (cyclin D1)
- CDKN1A (cyclin dependent kinase inhibitor 1A)
- CHEK1 (checkpoint kinase 1)
- CXCL8 (C-X-C motif chemokine ligand 8)
- CYP1A1 (cytochrome P450 family 1 subfamily A member 1)
- CYP1B1 (cytochrome P450 family 1 subfamily B member 1)
- CYP2B6 (cytochrome P450 family 2 subfamily B member 6)
- DDB2 (damage specific DNA binding protein 2)
- DNMT3A (DNA methyltransferase 3 alpha)
- EGF (epidermal growth factor)
- EGFR (epidermal growth factor receptor)
- EIF5A (eukaryotic translation initiation factor 5A)
- EIF6 (eukaryotic translation initiation factor 6)
- FYN (FYN proto-oncogene, Src family tyrosine kinase)
- GSTA1 (glutathione S-transferase alpha 1)
- GSTM1 (glutathione S-transferase mu 1)
- GSTP1 (glutathione S-transferase pi 1)
- GTF2H1 (general transcription factor IIH subunit 1)
- H2AX (H2A.X variant histone)
- HPRT1 (hypoxanthine phosphoribosyltransferase 1)
- HRAS (HRas proto-oncogene, GTPase)
- JUN (Jun proto-oncogene, AP-1 transcription factor subunit)
- KRAS (KRas proto-oncogene, GTPase)
- MAP2K4 (mitogen-activated protein kinase kinase 4)
- MAPK1 (mitogen-activated protein kinase 1)
- MAPK3 (mitogen-activated protein kinase 3)
- MAPK8 (mitogen-activated protein kinase 8)
- MAPK9 (mitogen-activated protein kinase 9)
- MUC1 (mucin 1, cell surface associated)
- MYH1 (myosin heavy chain 1)
- MYL6 (myosin light chain 6)
- MYOG (myogenin)
- NR1I2 (nuclear receptor subfamily 1 group I member 2)
- NRAS (NRAS proto-oncogene, GTPase)
- PCNA (proliferating cell nuclear antigen)
- PHB1 (prohibitin 1)
- POLH (DNA polymerase eta)
- POLK (DNA polymerase kappa)
- POLL (DNA polymerase lambda)
- PTGS2 (prostaglandin-endoperoxide synthase 2)
- RELA (RELA proto-oncogene, NF-kB subunit)
- REV1 (REV1 DNA directed polymerase)
- REV3L (REV3 like, DNA directed polymerase zeta catalytic subunit)
- SARNP (SAP domain containing ribonucleoprotein)
- SOD1 (superoxide dismutase 1)
- SRI (sorcin)
- SUMO2 (small ubiquitin like modifier 2)
- TP53 (tumor protein p53)
- TPD52 (tumor protein D52)
- VIM (vimentin)
- XPC (XPC complex subunit, DNA damage recognition and repair factor)
